Astler-Coller B1 Rectal Carcinoma
Homo sapiens, Harmonizome dataset DisGeNET Gene-Disease Associations

Link: https://www.disgenet.org/browser/0/1/0/C1516061
Set type: disease
Association: gene-disease associations curated from genetic association studies
Measurement: genetic association by data aggregation from genome-wide association and other genetic association studies

Genes (20):
CDK1, STAT3, SEMA3B, EFNB1, IGFBP3, HNRNPA2B1, BCL2, PLXNB1, SEMA6A, BRCA1, PCSK9, SIRT1, HNRNPDL, RHOA, NFE2L2, SCUBE2, SEMA4D, TP53, HNRNPC, CASP3
